Organism: Mus musculus
Source: Gene Ontology annotations
Aspect: cellular component
Evidence codes: IDA direct assay; IEA electronic annotation; ISO sequence orthology; ISS sequence or structural similarity

Genes annotated directly (2):
- Atp2a1 (ATPase, Ca++ transporting, cardiac muscle, fast twitch 1): located in, ISS; ISO
- Dst (dystonin): located in, IDA PMID:20209123; IEA

GO term: H zone
A relatively pale zone traversing the center of the A band of a sarcomere, visible in relaxed muscle fibers; consists of the central portion of thick (myosin) filaments that are not overlapped by thin (actin) filaments.
Identifier: GO:0031673
Synonyms: H band; H disc
Parent terms: is a cellular anatomical structure; part of A band
